# PMC5354678-oncotarget-08-10531-s008.xlsx-Chea Down PIK3Ca Altered T test-Unnamed 21

Organism: Homo sapiens
Source: Enrichr library Rummagene signatures
Set type: gene sets mined from supplementary tables of open-access papers
Resource: https://rummagene.com/

Labelled down (11):
NRM, MLLT1, TLNRD1, SKP2, MTA2, SLAMF7, ZDHHC3, MECP2, PHACTR4, KDM2B, TCF3

Study: PMC5354678
